# PMC11258892-NIHMS2003533-supplement-MMC6.pdf-48-ZNF229_ZNF229

Organism: Homo sapiens
Source: Harmonizome dataset Rummagene Transcription Factor Associations 2026
Set type: transcription factor
Association: gene-transcription factor associations from automated text-mining of biomedical literature
Measurement: association by text-mining

Genes (48):
- ABTB1 (ankyrin repeat and BTB domain containing 1)
- ACAD9 (acyl-CoA dehydrogenase family member 9)
- ANKRD18A (ankyrin repeat domain 18A)
- AP5Z1 (adaptor related protein complex 5 subunit zeta 1)
- ATF4 (activating transcription factor 4)
- BCO2 (beta-carotene oxygenase 2)
- BSCL2 (BSCL2 lipid droplet biogenesis associated, seipin)
- C9orf57 (chromosome 9 open reading frame 57)
- CD59 (CD59 molecule (CD59 blood group))
- CLCN2 (chloride voltage-gated channel 2)
- COL4A1 (collagen type IV alpha 1 chain)
- CRACR2B (calcium release activated channel regulator 2B)
- CSF1R (colony stimulating factor 1 receptor)
- CYP7B1 (cytochrome P450 family 7 subfamily B member 1)
- DEFB110 (defensin beta 110)
- DROSHA (drosha ribonuclease III)
- DYSF (dysferlin)
- ECI2 (enoyl-CoA delta isomerase 2)
- EP300 (EP300 lysine acetyltransferase)
- EXOSC2 (exosome component 2)
- FAM131B (family with sequence similarity 131 member B)
- FAM20C (FAM20C golgi associated secretory pathway kinase)
- GBF1 (golgi brefeldin A resistant guanine nucleotide exchange factor 1)
- GCM2 (GCM transcription factor 2)
- GEMIN5 (gem nuclear organelle associated protein 5)
- IFIT5 (interferon induced protein with tetratricopeptide repeats 5)
- ING3 (inhibitor of growth family member 3)
- LOC102724197 (inactive glutathione hydrolase 2)
- LRTM1 (leucine rich repeat transmembrane protein 1)
- MYH7 (myosin heavy chain 7)
- NEK1 (NIMA related kinase 1)
- NRP2 (neuropilin 2)
- P2RX7 (purinergic receptor P2X 7)
- PDE3A (phosphodiesterase 3A)
- POMGNT2 (protein O-linked mannose N-acetylglucosaminyltransferase 2 (beta 1,4-))
- POPDC2 (popeye domain cAMP effector 2)
- PRF1 (perforin 1)
- PSME2 (proteasome activator subunit 2)
- RPEL1 (ribulose-5-phosphate-3-epimerase like 1)
- SDHC (succinate dehydrogenase complex subunit C)
- TCAF2 (TRPM8 channel associated factor 2)
- THSD7A (thrombospondin type 1 domain containing 7A)
- TREML2 (triggering receptor expressed on myeloid cells like 2)
- TRMT2A (tRNA methyltransferase 2A)
- TRPA1 (transient receptor potential cation channel subfamily A member 1)
- UGGT2 (UDP-glucose glycoprotein glucosyltransferase 2)
- USH2A (usherin)
- ZNF215 (zinc finger protein 215)

Study: PMC11258892
